GO term: negative regulation of hydrolase activity
Species: Bos taurus
Database: Gene Ontology annotations
Description: Any process that stops or reduces the rate of hydrolase activity, the catalysis of the hydrolysis of various bonds.
Identifier: GO:0051346
Synonyms: down regulation of hydrolase activity; down-regulation of hydrolase activity; downregulation of hydrolase activity; hydrolase inhibitor
Parent terms: is a negative regulation of catalytic activity; is a regulation of hydrolase activity
Child terms with annotated genes: negative regulation of peptidase activity (2); negative regulation of phosphatase activity (2); negative regulation of GTPase activity (3); negative regulation of cyclic-nucleotide phosphodiesterase activity (1); negative regulation of lipase activity (1)
Aspect: biological process
Evidence codes: ISS sequence or structural similarity

Genes annotated directly (1):
- ATP5IF1 (ATP synthase inhibitory factor subunit 1): involved in, ISS

Further genes annotated to more specific terms (9):
- ARFGEF1 (ADP ribosylation factor guanine nucleotide exchange factor 1)
- ARL2 (ADP ribosylation factor like GTPase 2)
- CHP1 (calcineurin like EF-hand protein 1)
- FETUB (fetuin B)
- GNAT1 (G protein subunit alpha transducin 1)
- PLIN5 (perilipin 5)
- SH3BP4 (SH3 domain binding protein 4)
- TIMP1 (TIMP metallopeptidase inhibitor 1)
- URI1 (URI1 prefoldin like chaperone)
